Organism: Homo sapiens
Source: Enrichr library ARCHS4 IDG Coexp
Set type: genes whose expression correlates most with the named gene across public RNA-seq samples
Resource: http://amp.pharm.mssm.edu/archs4

Genes (299):
ABL2, AC004386.4, AC006509.7, AC009487.6, AC069542.1, AC093826.1, AC145141.1, AC254944.1, ACTBP8, AGAP4, AHSA2P, AKR7A2P1, ANKRD54, ASPSCR1, BCDIN3D, BICRA, BUB1B-PAK6, C12orf57, C19orf48P, C2orf92, C3orf62, CA5A, CACNA1A, CAP2P1, CASP9,
CCAR1, CCDC28A-AS1, CCNL1, CDC42P2, CDC42SE1, CDC5L, CECR2, CEP97, CH507-42P11.1, CIRSR, CLUHP3, COG8, COX11P1, COX7C, CSKMT, CSTL1, CTB-33G10.1, CTC-471F3.5, CTC-550B14.1, CTC-559E9.13, CTD-2006C1.13, CTD-2207L17.1, CTD-2553L13.7, CTD-2554C21.1, CTD-2583A14.11,
CTD-3006G17.2, CTD-3088G3.8, CTD-3105H18.16, CTTNBP2, CYP2D6, DCUN1D3, DDX18P5, DDX39B, DIRAS2, DLG1, DMC1, DNAJB5P1, DYNLT2, EEF1A1P11, EFCAB9, EIF4A2, EIF4HP2, EPHX4, ERCC6, FAM20B, FAM76B, FBXL14, FBXO38, FBXO47, FBXW10,
FCF1P3, FCGR2A, FERRY3, FOXG1, FPGT-TNNI3K, FRS3, FTH1P10, FTH1P20, GBP1P1, GFOD1, GLDCP1, GLI2, GMPPB, GNL3, GPR50, GSTT4, GUF1, H2AC11, H2AC19, H2AC21, H2BC21, H2BC26, H2BC5, H2BC6, H2BC8,
H2BC9, H3C11, H3C12, H3C14, H3C15, H3C6, H3C8, H4C15, H4C16, H4C5, HEPACAM, HERC2P10, HES3, HES7, HIGD2B, HINT3, HNRNPA1P12, HNRNPA1P54, HNRNPA1P66, HNRNPA1P73, HOXA2, HSPE1P27, IFFO2, IGF2BP3, ITGB1BP2,
KNTC1, KRABD2, LINC01347, LRRC2, LRRC37A9P, MAB21L3, MARVELD2, METTL24, MRPL32, MTCL3, MTHFD2P1, MTND2P2, MTND2P32, MTND4LP30, MTND4P13, MTND4P23, MTND4P6, MTRNR2L3, NAGPA, NAP1L1P2, NCAPGP1, NCAPH2, NCS1, NDUFS7, NOL6,
NOP56, NOP58, NOS2P3, NPHP3-ACAD11, NPIPB3, NPM1P14, NR2C1, NUCLEOLINP2, OAZ3, ONECUT1, OR7E148P, OVCH2, PAQR5, PCNX2, PDGFA, PDP2, PFAS, PLAG1, PMS2P2, PNPLA3, PNRC2P1, POU2F3, PPP1R26P4, PPP1R2B, PRR36,
PRRG2, PSPH, QTRT2, RAB28P1, RAB42, RAB6D, RABGGTB, RALGAPA1P1, RASEF, RBM22P2, RBMX, RGPD8, RGS16, RGS3, RHOXF2B, RMND5B, RNF123, RP1-34B20.21, RP1-4G17.5, RP11-108O10.8, RP11-10O17.1, RP11-111M22.2, RP11-113I24.1, RP11-118D22.3, RP11-154D6.2,
RP11-188C12.2, RP11-266L9.4, RP11-290L1.4, RP11-304F15.5, RP11-30P6.1, RP11-354K4.1, RP11-384B12.3, RP11-436H11.1, RP11-536C10.12, RP11-540D14.8, RP11-553P9.1, RP11-611L7.2, RP11-643G16.4, RP11-677N16.1, RP11-701H24.9, RP11-804M7.1, RP13-104F24.1, RP4-764D2.1, RP5-837I24.1, RP5-875O13.7, RP5-882O7.1, RPL17, RPL21, RPL23A, RPL3,
RPL32P3, RPL6P21, RPL7AP64, RPL7P36, RPS15AP9, RPS20P22, RPS2P45, RPS4XP11, RRAGC, RRM2P3, RSPH6A, SCAND3, SCUBE1, SERBP1P1, SETD9, SETP22, SETP3, SHANK1, SINHCAFP2, SKA3, SLC14A2, SLC25A33, SLC4A1AP, SLC9B1, SNHG32,
SNRPEP4, SOX3, SPMIP5, SPMIP8, SPPL2B, SRGAP1, SRGAP2D, STMND1, SULT1A1, SYCP3, TAF1D, TAF8, TBC1D26, TCAF1P1, TCF7L1, TERF1P1, THAP2, THRAP3P1, TMC5, TMEM107, TMEM239, TMEM25, TMUB2, TPI1P1, TRIML2,
TUBBP2, UBAP2, UBE2L4, UBE2Q2P16, UBE2V1P2, USP43, WASH6P, WBP1, WFDC3, WFIKKN1, YY1, ZIC3, ZIK1P1, ZMYM2, ZNF621, ZNF653, ZNF66, ZNF681, ZNF714, ZNF730, ZNF732, ZNF784, ZNF850, ZSWIM9

Gene set: ADGRF3 IDG GPCR ARCHS4 coexpression
